# MP:0001263 weight loss

Organism: Mus musculus
Source: Enrichr library MGI Mammalian Phenotype 2017
Set type: genes associated with a phenotype

Genes (163):
Abcb4, Abcc4, Actn4, Adam17, Adcyap1, ADH1A, Ahr, Aire, Akr1b1, Anxa1, Apln, Aprt, Aqp2, Asah1, Atp7a, Atxn7, Bag3, Bcr, Bcs1l, Bdnf, Bicd2, Bmal1, Btd, C11ORF63, Cav1,
Ccdc3, Ccdc88a, Ccr2, Cdkn2c, Cetn2, Cftr, Chd2, Chordc1, Chrm3, Cldn1, Cnr1, Cntn1, Col19a1, Col5a3, Ctsc, Ctsf, Cyld, Dgat2, Dmbx1, Dnajc5, Dsg3, Dusp1, Eef1a2, Egfr, Egr2,
Elovl4, Eng, Ereg, Fah, Foxp3, Fshr, Fzd4, Gabra1, Gal, Galc, Gan, Gnai2, Golm1, Gstz1, GULOP, Hamp, Hexa, Hexb, Hip1, Hoxc13, Hprt1, Hpse2, Hrc, Htt, Id2,
Id4, Ighmbp2, Ikbke, Il1r1, Il2rb, Il4ra, Irs2, Kcnq1ot1, Kitl, Krt1, Lepr, Lmna, Ltb, Mchr1, Mecom, Mecp2, Mmp7, Psap, Naglu, Nav2, Ndufs6, Nfe2l2, Nfix, Nfkb2, Npc1,
Npc2, Cnp, Nr3c2, Nras, Nrg1, Otc, Park7, Pdyn, Pfdn1, Pglyrp1, Pglyrp2, Pglyrp3, Pi4k2a, Pik3cb, Pik3cg, Pla2g6, Plg, Polg, Pou4f3, Pkd1, Prx, Ptgs2, Pura, Rab27a, Rbm38,
Rgn, Rhbdf1, Rigi, Rnd3, Rorc, Scgb1a1, Scn1a, Scn2a, Scnn1g, Sele, Selp, Serpine1, Sftpc, Sftpd, Sharpin, Slc12a1, Slc4a1, Slc6a19, Slc7a7, Socs3, Stx11, Terc, Tet2, Timp1, Tlr2,
Tpmt, Trhr, Trim37, Trp53, Trpv5, Tslp, Twsg1, Uchl1, Vdr, Wasf1, Wfs1, Zfp106, Zmpste24
